telomerase RNA binding
Danio rerio, Gene Ontology annotations

Binding to the telomerase RNA template.

Identifier: GO:0070034
Parent terms: is a RNA binding
Aspect: molecular function
Evidence codes: IBA biological aspect of ancestor

Genes annotated directly: enables, IBA (5):
- nop10 (NOP10 ribonucleoprotein homolog (yeast))
- smg5 (SMG5 nonsense mediated mRNA decay factor)
- smg6 (SMG6 nonsense mediated mRNA decay factor)
- smg7 (SMG7 nonsense mediated mRNA decay factor)
- tep1 (telomerase-associated protein 1)
